Relations of Homo sapiens ADA2 in curated interaction databases, through Pathway Commons

ADA2 interacts with DCTPP1 (BioGRID) [PMID 33961781]; GCNT4 (BioGRID) [PMID 33961781]; KIF23 (BioGRID) [PMID 31586073]; SRRM2 (BioGRID) [PMID 16159877]; TRIO (BioGRID) [PMID 33961781].